# MP_MYOCLONUS

Organism: Mus musculus
Source: MSigDB 2026.2.Mm, Mammalian Phenotype Ontology

involuntary shock-like contractions, variable in rhythm and amplitude, followed by relaxation, of a muscle or a group of muscles; generally due to a central nervous system lesion

Members (31):
- Aldh5a1 (aldhehyde dehydrogenase family 5, subfamily A1)
- Arhgef9 (CDC42 guanine nucleotide exchange factor 9)
- Arx (aristaless related homeobox)
- Atxn7 (ataxin 7)
- Bsn (bassoon)
- Cacna2d2 (calcium channel, voltage-dependent, alpha 2/delta subunit 2)
- Cit (citron)
- Cstb (cystatin B)
- Efhc1 (EF-hand domain (C-terminal) containing 1)
- Eml1 (echinoderm microtubule associated protein like 1)
- Epm2a (epilepsy, progressive myoclonic epilepsy, type 2 gene alpha)
- Gabra1 (gamma-aminobutyric acid type A receptor subunit alpha 1)
- Gabrb3 (GABRB3, gamma-aminobutyric acid type A receptor subunit beta 3)
- Gabrg2 (gamma-aminobutyric acid type A receptor, subunit gamma 2)
- Gad2 (glutamic acid decarboxylase 2)
- Kcna1 (potassium voltage-gated channel, shaker-related subfamily, member 1)
- Kcnc2 (potassium voltage gated channel, Shaw-related subfamily, member 2)
- Kcnj11 (potassium inwardly rectifying channel, subfamily J, member 11)
- Myo5a (myosin VA)
- Neu1 (neuraminidase 1)
- Nhlrc1 (NHL repeat containing 1)
- Npas4 (neuronal PAS domain protein 4)
- Nrp2 (neuropilin 2)
- Pcmt1 (protein-L-isoaspartate (D-aspartate) O-methyltransferase 1)
- Plaur (plasminogen activator, urokinase receptor)
- Ppargc1a (peroxisome proliferative activated receptor, gamma, coactivator 1 alpha)
- Ppt1 (palmitoyl-protein thioesterase 1)
- Scn8a (sodium channel, voltage-gated, type VIII, alpha)
- Sgce (sarcoglycan, epsilon)
- Slc7a10 (solute carrier family 7 (cationic amino acid transporter, y+ system), member 10)
- Snap25 (synaptosomal-associated protein 25)

Exact source: MP:0000243
